# USF1 (upstream transcription factor 1)

Organism: Homo sapiens
Source: ChEA3 tissue library, endocrine glands
Content: genes co-expressed with the factor in samples of this tissue

Co-expressed genes (300):
TFAP2C, CELF4, EMX2, CPEB1, LMOD3, CELF5, C14orf39, DAW1, ADRB1, BPNT1, DNAJB5P1, SHROOM1, HMGN1P14, MTA2, TRIM13, FGF8, RBM8A, HRCT1, AC104389.2, DLX6, ASPN, RP11-540D14.8, HDC, LYPD4, SGCG,
DPPA3, MAST4, GTF2IP13, TRAV4, GBP1P1, FP325317.1, TRAV26-2, PXT1, FOXA1, CICP27, LPIN3, AL022578.1, PUS1, NHSL1, CDC42SE1, GPR85, PAX5, SRSF6, TMPRSS5, CDH19, TRBV10-3, ZNF345, ARID5B, NOG, GPR35,
FXYD1, AL513523.1, AL513523.2, HS3ST3B1, BMPR1B, RP11-462B18.1, SMARCAL1, ANKRD34A, AC003002.6, RIN2, TRAV10, ESRRB, ZNF324B, APOA5, RBM14-RBM4, CRCT1, GPM6B, SLC3A1, EEF1A1P31, HNF4A, TNMD, PRCP, LPAR6, AC011295.1, B3GAT2,
GNAT2, SETP3, BPIFA4P, ITPRIPL1, DDX4, CYP2C19, CHMP4B, RP4-614C10.1, TGM7, H2AC10P, CTD-2224J9.8, AC003002.4, HNRNPCL3, ZC2HC1C, ZNF688, OR10AE3P, SOX21, SOX2, TMPRSS11E, RNF122, FBXO39, BCRP8, SOX10, RP11-554D15.2, IL5RA,
GTF2F2P2, KRT6B, CH17-124M20.1, HNRNPCL4, CYCSP26, DIPK1C, LONRF2P2, AC026954.6, ROPN1, SAXO1, HAUS1, ZIC1, HMGB3P22, AC067940.1, RP11-54F2.1, FABP5P11, SEPTIN1, ZNRF2P3, IL1RAPL1, PLD5, RP11-259G18.1, FRS3, RHEBL1, FZD7, NOX4,
RP11-382B18.3, ANKRD13D, TUBB8, SOX3, SUPT20HL1, PPDPFL, LRRC53, UBTFL11, PITX2, ANKRD34C, MYADML2, C2CD4B, RP11-475E11.9, RP11-311D14.1, H4C15, CAMK2B, ZRSR2, OR2K2, FAM74A3, KLRK1, RP11-720N19.1, ARHGEF26, APOL2, FXYD3, CLCA1,
ATAD3C, CNKSR2, ZNF395, KLF1, DEFA4, ICOS, MACROH2A2, RP11-43P5.1, KHDC3L, MAB21L1, TLK1P1, LYRM1, CD300E, EIF1AX, RPS2P45, FCF1P1, H3C6, GFOD1, RP11-324H7.1, SDR16C5, MAGED4, UCP3, CEP83, IRX5, STK31,
RPL12P13, SUFU, ATP6V0A4, ABCB5, GSC, TRAT1, RP11-312J18.5, PMS2P7, SPATA4, RPL32P3, AC104389.1, USP43, CERS3, APOA4, MTND4P6, H2BC20P, HNRNPL, VN1R83P, RNF10, RAB12, CLEC14A, PCDHGA10, ATP6V1B1, RAD52, PIDD1,
RBM46, KLHL38, BNIP3L, TEX11, TMUB2, WIPF3, AC005077.8, KCNJ2, WRAP53, SLITRK2, RPRD2, RP13-93L13.2, PDGFA, ST8SIA1, IRF9, RP11-343C2.10, ANKRD11, RP11-680E19.1, SRGAP2B, TRIM80P, NTF4, HOXA13, ADRB2, RP11-64B16.2, LRRC37A,
CARD10, RNF39, RTL3, CARD8, HTATSF1P1, NKX3-2, TCL1B, SFI1, PTAFR, RP11-573M3.3, C19orf67, SLC25A48, PCDHB6, VRK3, TREHP1, LNP1, IL32, TAF12, RP11-797J4.1, PDCD4, RPS6KA6, RP11-90E9.1, MOGAT3, CDX1, RPL22,
OSBPL5, TUBA5P, RNF168, RBM8B, ANKRD36BP1, CDKL1, SRSF4, RPSAP48, PACSIN1, MAEL, MSX1, PDIA3P1, SINHCAFP3, SF3A1, HSD11B1, YBX2, NUDT18, PAGR1, AC073055.2, MIXL1, GLB1L, BTBD10P2, ZNG1E, THAP8, SCGB2A2,
CDK11B, CYCSP45, HBBP1, RP13-492C18.2, WNT2, PLAG1, RP11-113I24.1, ZBED8, U91328.2, RNASE10, SPDL1, TTC17, SEPTIN12, GRIN3B, SMR3B, CHST5, MARCHF6, SLC26A3, FRG1GP, RFESD, RP11-336N8.3, CTD-2006C1.13, PPM1N, SLC2A4, GCKR
